Organism: Homo sapiens
Source: MSigDB 2026.2.Hs, GO biological process

Members (7):
RAB7A NPC2 NPC1 GRAMD1B RILP DCTN1 OSBPL1A

Gene set: GOBP_LYSOSOME_TO_ER_CHOLESTEROL_TRANSPORT
lysosome to ER cholesterol transport
Exact source: GO:0090120
